response to pheromone
Xenopus laevis, Gene Ontology annotations

Any process that results in a change in state or activity of a cell or an organism (in terms of movement, secretion, enzyme production, gene expression, etc.) as a result of a pheromone stimulus.

Identifier: GO:0019236
Synonyms: pheromone response
Parent terms: is a response to chemical
Aspect: biological process
Evidence codes: IEA electronic annotation

Genes annotated directly: acts upstream of or within, IEA (4):
gpr180.L, gpr180.S, tmem145.L, tmem145.S
